# decreased succinate import

Organism: Schizosaccharomyces pombe
Source: PomBase single-locus phenotype annotations

A cellular process phenotype observed in the vegetative growth phase of the life cycle in which the import of succinate into the cell occurs to a lower extent than normal.

Genes whose perturbation gives this phenotype (1):
- mae1 (plasma membrane malate/succinate:proton symporter Mae1): mae1delta (deletion, Substance quantification) PMID:8750236

Identifier: FYPO:0001716
Synonyms: decreased succinate import across plasma membrane; decreased succinate import during vegetative growth; decreased succinate import into cell; decreased succinate uptake; reduced succinate import
Parent terms: is a abnormal succinate import
